# developmental and epileptic encephalopathy 1

Organism: Rattus norvegicus
Source: Alliance of Genome Resources disease annotations
Evidence codes: IEA electronic annotation

A developmental and epileptic encephalopathy characterized by X-linked recessive inheritance of frequent tonic seizures or spasms beginning in infancy that has material basis in mutation in the ARX gene on chromosome Xp21.

Associated genes (1):
- Arx (aristaless related homeobox): implicated via orthology, IEA based on ARX (Hsa), arxa (Dre)

Identifier: DOID:0080468
Synonyms: DEE1; early infantile epileptic encephalopathy 1; EIEE1; infantile epileptic-dyskinetic encephalopathy; ISSX1; X-linked infantile spasms
Parent terms: is a early infantile epileptic encephalopathy; is a X-linked recessive disease; is a developmental and epileptic encephalopathy
